# negative regulation of protein localization to plasma membrane (GO:1903077)

Organism: Homo sapiens
Source: miEAA, GO Annotations indirect mature

microRNAs (423):
hsa-let-7a-2-3p hsa-let-7c-5p hsa-let-7e-5p hsa-let-7g-3p hsa-let-7g-5p hsa-miR-1-3p hsa-miR-103a-3p hsa-miR-106a-5p hsa-miR-106b-5p hsa-miR-107 hsa-miR-1184 hsa-miR-1200 hsa-miR-1205 hsa-miR-1207-5p hsa-miR-122-5p hsa-miR-1226-3p hsa-miR-1229-3p hsa-miR-1233-5p hsa-miR-1236-3p hsa-miR-124-3p hsa-miR-1249-5p hsa-miR-1251-5p hsa-miR-1252-5p hsa-miR-125a-5p hsa-miR-125b-5p
hsa-miR-1260b hsa-miR-1265 hsa-miR-1266-3p hsa-miR-1271-3p hsa-miR-1273h-5p hsa-miR-1275 hsa-miR-1277-5p hsa-miR-1287-3p hsa-miR-1289 hsa-miR-129-5p hsa-miR-1297 hsa-miR-130a-3p hsa-miR-1321 hsa-miR-1323 hsa-miR-133a-3p hsa-miR-133b hsa-miR-135a-5p hsa-miR-135b-5p hsa-miR-140-3p hsa-miR-142-3p hsa-miR-144-3p hsa-miR-146a-5p hsa-miR-146b-3p hsa-miR-147a hsa-miR-149-3p
hsa-miR-149-5p hsa-miR-150-5p hsa-miR-155-5p hsa-miR-15b-5p hsa-miR-16-5p hsa-miR-17-3p hsa-miR-17-5p hsa-miR-1827 hsa-miR-184 hsa-miR-185-5p hsa-miR-18a-3p hsa-miR-1909-3p hsa-miR-190a-5p hsa-miR-190b-5p hsa-miR-1913 hsa-miR-1915-5p hsa-miR-193b-3p hsa-miR-195-3p hsa-miR-197-5p hsa-miR-1972 hsa-miR-1976 hsa-miR-198 hsa-miR-199a-5p hsa-miR-19a-5p hsa-miR-19b-1-5p
hsa-miR-19b-2-5p hsa-miR-19b-3p hsa-miR-205-5p hsa-miR-21-5p hsa-miR-211-5p hsa-miR-2115-5p hsa-miR-2116-3p hsa-miR-216b-3p hsa-miR-218-5p hsa-miR-224-3p hsa-miR-224-5p hsa-miR-23b-3p hsa-miR-24-3p hsa-miR-26a-5p hsa-miR-26b-5p hsa-miR-298 hsa-miR-299-5p hsa-miR-29b-1-5p hsa-miR-29b-2-5p hsa-miR-29b-3p hsa-miR-29c-3p hsa-miR-3064-5p hsa-miR-30a-5p hsa-miR-30b-3p hsa-miR-30b-5p
hsa-miR-30c-5p hsa-miR-30d-5p hsa-miR-30e-5p hsa-miR-31-5p hsa-miR-3116 hsa-miR-3120-3p hsa-miR-3121-3p hsa-miR-3121-5p hsa-miR-3132 hsa-miR-3140-5p hsa-miR-3150b-3p hsa-miR-3154 hsa-miR-3157-3p hsa-miR-3158-5p hsa-miR-3163 hsa-miR-3165 hsa-miR-3173-5p hsa-miR-3179 hsa-miR-324-3p hsa-miR-326 hsa-miR-329-3p hsa-miR-335-5p hsa-miR-345-3p hsa-miR-34a-5p hsa-miR-3605-5p
hsa-miR-361-3p hsa-miR-3619-3p hsa-miR-362-3p hsa-miR-3622a-3p hsa-miR-3622b-3p hsa-miR-363-5p hsa-miR-3652 hsa-miR-3671 hsa-miR-3680-3p hsa-miR-3688-5p hsa-miR-3689a-3p hsa-miR-3689b-3p hsa-miR-3689c hsa-miR-3690 hsa-miR-371a-5p hsa-miR-371b-5p hsa-miR-372-5p hsa-miR-373-5p hsa-miR-375-3p hsa-miR-376a-5p hsa-miR-377-3p hsa-miR-378a-5p hsa-miR-381-3p hsa-miR-382-5p hsa-miR-383-5p
hsa-miR-3911 hsa-miR-3919 hsa-miR-3926 hsa-miR-3929 hsa-miR-3940-3p hsa-miR-3941 hsa-miR-3942-5p hsa-miR-3974 hsa-miR-422a hsa-miR-423-3p hsa-miR-4252 hsa-miR-4257 hsa-miR-4272 hsa-miR-4281 hsa-miR-4292 hsa-miR-4299 hsa-miR-4308 hsa-miR-4310 hsa-miR-4313 hsa-miR-4319 hsa-miR-4326 hsa-miR-4328 hsa-miR-4418 hsa-miR-4430 hsa-miR-4433a-3p
hsa-miR-4436b-3p hsa-miR-4438 hsa-miR-4447 hsa-miR-4451 hsa-miR-4465 hsa-miR-4467 hsa-miR-4468 hsa-miR-4472 hsa-miR-4474-5p hsa-miR-4478 hsa-miR-4496 hsa-miR-449b-3p hsa-miR-4505 hsa-miR-450b-5p hsa-miR-4510 hsa-miR-4525 hsa-miR-4533 hsa-miR-455-3p hsa-miR-4632-5p hsa-miR-4649-3p hsa-miR-4650-5p hsa-miR-4651 hsa-miR-4663 hsa-miR-4665-5p hsa-miR-4676-5p
hsa-miR-4677-3p hsa-miR-4684-5p hsa-miR-4685-5p hsa-miR-4689 hsa-miR-4691-3p hsa-miR-4693-3p hsa-miR-4698 hsa-miR-4701-5p hsa-miR-4703-5p hsa-miR-4709-3p hsa-miR-4710 hsa-miR-4711-5p hsa-miR-4713-5p hsa-miR-4717-5p hsa-miR-4722-3p hsa-miR-4722-5p hsa-miR-4723-5p hsa-miR-4728-5p hsa-miR-4732-3p hsa-miR-4738-3p hsa-miR-4739 hsa-miR-4747-5p hsa-miR-4749-3p hsa-miR-4756-5p hsa-miR-4760-3p
hsa-miR-4760-5p hsa-miR-4763-3p hsa-miR-4764-5p hsa-miR-4768-3p hsa-miR-4776-5p hsa-miR-4779 hsa-miR-4784 hsa-miR-4786-5p hsa-miR-4804-5p hsa-miR-484 hsa-miR-485-3p hsa-miR-485-5p hsa-miR-487a-3p hsa-miR-490-3p hsa-miR-491-5p hsa-miR-5007-3p hsa-miR-5010-5p hsa-miR-502-5p hsa-miR-503-5p hsa-miR-507 hsa-miR-509-3-5p hsa-miR-509-5p hsa-miR-510-3p hsa-miR-5189-3p hsa-miR-5196-5p
hsa-miR-5197-3p hsa-miR-520a-5p hsa-miR-522-3p hsa-miR-525-5p hsa-miR-532-3p hsa-miR-539-3p hsa-miR-541-3p hsa-miR-543 hsa-miR-544a hsa-miR-544b hsa-miR-548a-3p hsa-miR-548ar-3p hsa-miR-548av-3p hsa-miR-548az-3p hsa-miR-548e-3p hsa-miR-548f-3p hsa-miR-548m hsa-miR-548o-3p hsa-miR-548s hsa-miR-550a-3-5p hsa-miR-550a-5p hsa-miR-550b-2-5p hsa-miR-557 hsa-miR-5582-3p hsa-miR-5586-3p
hsa-miR-5587-5p hsa-miR-5681a hsa-miR-5684 hsa-miR-5689 hsa-miR-5692a hsa-miR-5697 hsa-miR-5698 hsa-miR-574-3p hsa-miR-575 hsa-miR-5787 hsa-miR-584-3p hsa-miR-587 hsa-miR-588 hsa-miR-590-3p hsa-miR-590-5p hsa-miR-591 hsa-miR-603 hsa-miR-604 hsa-miR-6072 hsa-miR-6073 hsa-miR-6074 hsa-miR-608 hsa-miR-6081 hsa-miR-6090 hsa-miR-6127
hsa-miR-6129 hsa-miR-6130 hsa-miR-6133 hsa-miR-6134 hsa-miR-615-3p hsa-miR-616-3p hsa-miR-616-5p hsa-miR-6165 hsa-miR-625-5p hsa-miR-633 hsa-miR-644a hsa-miR-647 hsa-miR-6500-3p hsa-miR-6504-5p hsa-miR-651-3p hsa-miR-654-5p hsa-miR-659-3p hsa-miR-661 hsa-miR-663a hsa-miR-665 hsa-miR-670-5p hsa-miR-6716-5p hsa-miR-6721-5p hsa-miR-6722-3p hsa-miR-6727-3p
hsa-miR-6732-5p hsa-miR-6735-5p hsa-miR-6745 hsa-miR-6746-5p hsa-miR-6747-3p hsa-miR-6748-5p hsa-miR-675-5p hsa-miR-6750-5p hsa-miR-6752-5p hsa-miR-6753-5p hsa-miR-6755-5p hsa-miR-6756-5p hsa-miR-6757-5p hsa-miR-6758-3p hsa-miR-6758-5p hsa-miR-6761-5p hsa-miR-6766-5p hsa-miR-6769a-5p hsa-miR-6769b-5p hsa-miR-6770-3p hsa-miR-6770-5p hsa-miR-6771-5p hsa-miR-6778-5p hsa-miR-6779-5p hsa-miR-6780a-3p
hsa-miR-6780a-5p hsa-miR-6782-5p hsa-miR-6783-5p hsa-miR-6785-5p hsa-miR-6791-5p hsa-miR-6797-5p hsa-miR-6799-3p hsa-miR-6799-5p hsa-miR-6801-5p hsa-miR-6807-5p hsa-miR-6808-5p hsa-miR-6815-3p hsa-miR-6822-5p hsa-miR-6825-5p hsa-miR-6837-5p hsa-miR-6838-3p hsa-miR-6841-3p hsa-miR-6842-3p hsa-miR-6842-5p hsa-miR-6847-5p hsa-miR-6849-3p hsa-miR-6856-5p hsa-miR-6858-3p hsa-miR-6858-5p hsa-miR-6864-5p
hsa-miR-6870-5p hsa-miR-6873-5p hsa-miR-6879-5p hsa-miR-6880-5p hsa-miR-6881-3p hsa-miR-6883-5p hsa-miR-6884-3p hsa-miR-6884-5p hsa-miR-6889-3p hsa-miR-6891-3p hsa-miR-6893-5p hsa-miR-6894-5p hsa-miR-7106-5p hsa-miR-7110-5p hsa-miR-7111-3p hsa-miR-7111-5p hsa-miR-7112-3p hsa-miR-7151-3p hsa-miR-7152-3p hsa-miR-7157-5p hsa-miR-7158-5p hsa-miR-7160-5p hsa-miR-7162-3p hsa-miR-744-5p hsa-miR-7515
hsa-miR-765 hsa-miR-7843-5p hsa-miR-7852-3p hsa-miR-7854-3p hsa-miR-7976 hsa-miR-7977 hsa-miR-8061 hsa-miR-8063 hsa-miR-8071 hsa-miR-8077 hsa-miR-8485 hsa-miR-874-3p hsa-miR-877-3p hsa-miR-889-3p hsa-miR-9-5p hsa-miR-922 hsa-miR-92a-2-5p hsa-miR-92a-3p hsa-miR-93-3p hsa-miR-93-5p hsa-miR-940 hsa-miR-98-5p hsa-miR-99a-3p
